Organism: Homo sapiens
Source: Probes & Drugs

Targets (18):
- ALDH1A1 (aldehyde dehydrogenase 1 family member A1): biochemical pActivity 5.5
- APBA1 (amyloid beta precursor protein binding family A member 1): biochemical pActivity 4.68
- BLM (BLM RecQ like helicase): biochemical pActivity 5.54
- CACNA1B (calcium voltage-gated channel subunit alpha1 B): biochemical pActivity 4.68
- CAPN2 (calpain 2): biochemical pActivity 5.44
- DNMT1 (DNA methyltransferase 1): biochemical pActivity 5.89
- DUSP3 (dual specificity phosphatase 3): biochemical pActivity 5.54
- DUSP6 (dual specificity phosphatase 6): biochemical pActivity 4.79
- GAA (alpha glucosidase): biochemical pActivity 6.05
- HTT (huntingtin): biochemical pActivity 5.2
- KDM4E (lysine demethylase 4E): biochemical pActivity 5.0
- KMT2A (lysine methyltransferase 2A): biochemical pActivity 5.45
- LMNA (lamin A/C): biochemical pActivity 4.75
- MCL1 (MCL1 apoptosis regulator, BCL2 family member): biochemical pActivity 4.73
- MEN1 (menin 1): biochemical pActivity 5.45
- POLB (DNA polymerase beta): biochemical pActivity 4.3
- TDP1 (tyrosyl-DNA phosphodiesterase 1): biochemical pActivity 5.65
- WRN (WRN RecQ like helicase): biochemical pActivity 5.47

Compound: ML216 Analog
